Organism: Drosophila melanogaster
Source: Alliance of Genome Resources curated wild-type expression
Further genes annotated only to more specific terms: 1855

Genes expressed here (34):
- Apc (APC-like): (embryonic stage 14, immunohistochemistry) PMID:8990193; (embryonic stage 15, immunohistochemistry) PMID:8990193; 7 more
- scrt (scratch): (embryonic stage 15, in situ reporter) PMID:2558049
- Nrt (Neurotactin): (embryonic stage 17, RNA in situ) PMID:2100266; (embryonic stage 17, immunohistochemistry) PMID:2120047; 30 more
- NetB (Netrin-B): (embryonic stage 16, RNA in situ) PMID:8780645; (embryonic stage 12, RNA in situ) PMID:8780645; 12 more
- sktl (skittles): (embryonic stage, northern) PMID:9347916
- CycA (Cyclin A): (embryonic stage, in situ reporter) PMID:9409832
- Scr (Sex combs reduced): (embryonic stage 12, northern) PMID:16453653
- Ca-alpha1D (Ca[2+]-channel protein alpha[[1]] subunit D): (embryonic stage, RNA in situ) PMID:7869089
- Ggamma1 (G protein gamma subunit 1): (embryonic stage 17, RNA in situ) PMID:7958961
- 2mit (2mit): (embryonic stage 15, RNA in situ) PMID:24098788
- hth (homothorax): (embryonic stage, RNA in situ) PMID:9346235; (embryonic stage, in situ reporter) PMID:9346235
- sv (shaven): (embryonic stage, RNA in situ) PMID:9284046
- Delta (delta): (embryonic stage, in situ reporter) PMID:9409832
- Deaf1 (Deformed epidermal autoregulatory factor-1): (embryonic stage 16, immunohistochemistry) PMID:8617243; (embryonic stage 17, immunohistochemistry) PMID:8617243
- neur (neuralized): (embryonic stage, in situ reporter) PMID:9409832
- CycB (Cyclin B): (embryonic stage 9, RNA in situ) PMID:2139805; (embryonic stage 8, RNA in situ) PMID:2139805; 5 more
- elav (embryonic lethal abnormal vision): (embryonic stage 13, RNA in situ) PMID:3107982; (embryonic stage 14, RNA in situ) PMID:3107982; 17 more
- Sps2 (Selenophosphate synthetase 2): (embryonic stage 13, northern) PMID:11258485
- Cdk5 (Cyclin-dependent kinase 5): (embryonic stage, northern) PMID:8930898
- Pitslre (pitslre): (embryonic stage 14, RNA in situ) PMID:8930898
- tap (target of Poxn): (embryonic stage, RNA in situ) PMID:9210583
- crm (cramped): (embryonic stage, immunohistochemistry) PMID:9310333
- speck (speck): (embryonic stage, RNA in situ) PMID:8901578
- insc (inscuteable): (embryonic stage 13, in situ reporter) PMID:7958857; (embryonic stage 16, in situ reporter) PMID:7958857; 4 more
- AP-2alpha (Adaptor Protein complex 2, alpha subunit): (early extended germ band stage, western) PMID:9285813; (dorsal closure stage, western) PMID:9285813; 12 more
- Lac (Lachesin): (embryonic stage 11, RNA in situ) PMID:16682215; (embryonic stage 15, RNA in situ) PMID:16682215; 3 more
- shg (shotgun): (embryonic stage, in situ reporter)
- Rca1 (Regulator of cyclin A1): (embryonic stage 15, RNA in situ) PMID:9000053; (embryonic stage 16, RNA in situ) PMID:9000053; 3 more
- stau (staufen): (extended germ band stage, immunohistochemistry) PMID:1712672
- CadN (Cadherin-N): (embryonic stage, immunohistochemistry) PMID:9247265
- sca (scabrous): (embryonic stage, in situ reporter) PMID:12526771
- ine (inebriated): (embryonic stage 14, RNA in situ) PMID:8917579; (embryonic stage 16, RNA in situ) PMID:8917579; 3 more
- NetA (Netrin-A): (embryonic stage, RNA in situ) PMID:8780645; (dorsal closure stage, immunohistochemistry) PMID:8780646; 6 more
- ase (asense): (embryonic stage 17, in situ reporter) PMID:8565819; (embryonic stage 13, in situ reporter) PMID:8565819; 6 more

Structure: presumptive embryonic/larval nervous system
The sum of all the structures in the embryo that will develop into the embryonic/larval nervous system.
Identifier: FBbt:00001055
Parent terms: is a presumptive embryonic/larval system
Child terms with annotated genes: presumptive embryonic/larval central nervous system (1559); presumptive embryonic/larval peripheral nervous system (410); embryonic neuroblast (81); embryonic ganglion mother cell (45); embryonic GW neuron (4); embryonic fiber tract (1); embryonic nervous system of thorax (95); embryonic nervous system of abdomen (103); midline primordium (206); embryonic immature chordotonal neuron (2); embryonic glial cell (249); embryonic neuromere (26)
